# response to UV-B

Organism: Rattus norvegicus
Source: Gene Ontology annotations
Aspect: biological process
Evidence codes: IEA electronic annotation; IEP expression pattern; ISO sequence orthology

Any process that results in a change in state or activity of a cell or an organism (in terms of movement, secretion, enzyme production, gene expression, etc.) as a result of a UV-B radiation stimulus. UV-B radiation (UV-B light) spans the wavelengths 280 to 315 nm.

Genes annotated directly (5):
- Il12a (interleukin 12A): involved in, ISO
- Il12b (interleukin 12B): involved in, IEA; ISO
- Ivl (involucrin): involved in, ISO
- Rela (RELA proto-oncogene, NF-kB subunit): involved in, ISO
- Tp53 (tumor protein p53): involved in, IEP PMID:22559303

Genes annotated directly: acts upstream of or within, ISO (5):
Bcl2 Ercc6 Hmgn1 Msh2 Xpc

Further genes annotated to more specific terms (15):
- Cdkn1a (cyclin-dependent kinase inhibitor 1A)
- Crip1 (cysteine rich protein 1)
- Dsg1 (desmoglein 1)
- Hyal1 (hyaluronidase 1)
- Hyal2 (hyaluronidase 2)
- Hyal3 (hyaluronidase 3)
- Map3k20 (mitogen-activated protein kinase kinase kinase 20)
- Mapk11 (mitogen-activated protein kinase 11)
- Mapk14 (mitogen activated protein kinase 14)
- Mfap4 (microfibril associated protein 4)
- Mme (membrane metallo-endopeptidase)
- Nlrp1a (NLR family, pyrin domain containing 1A)
- Rpl13a (ribosomal protein L13A)
- Rpl35 (ribosomal protein L35)
- Stk11 (serine/threonine kinase 11)

Identifier: GO:0010224
Synonyms: response to medium wave ultraviolet light stimulus; response to medium wave ultraviolet radiation stimulus; response to UV-B light stimulus; response to UV-B radiation stimulus; response to UVB light stimulus; response to UVB radiation stimulus
Parent terms: is a response to UV
Child terms with annotated genes: cellular response to UV-B (15)
